HOXA-AS4
Homo sapiens, miEAA, NPInter precursor

microRNAs (4):
- hsa-mir-196a-2
- hsa-mir-663a
- hsa-mir-4498
- hsa-mir-3960
